Organism: Homo sapiens
Source: Harmonizome dataset InterPro Predicted Protein Domain Annotations
Set type: protein domain
Association: protein-protein domain associations by sequence similarity to domain signatures
Measurement: association by computational motif search

Genes (71):
ABR, AKAP13, ALS2, ALS2CL, ARHGEF1, ARHGEF10, ARHGEF10L, ARHGEF11, ARHGEF12, ARHGEF15, ARHGEF16, ARHGEF17, ARHGEF18, ARHGEF19, ARHGEF2, ARHGEF25, ARHGEF26, ARHGEF28, ARHGEF3, ARHGEF33, ARHGEF37, ARHGEF38, ARHGEF39, ARHGEF40, ARHGEF5,
ARHGEF6, ARHGEF7, ARHGEF9, BCR, DNMBP, ECT2, ECT2L, FARP1, FARP2, FGD1, FGD2, FGD3, FGD4, FGD5, FGD6, ITSN1, ITSN2, KALRN, LOC101930241, MCF2, MCF2L, MCF2L2, NET1, NGEF, OBSCN,
PLEKHG1, PLEKHG2, PLEKHG3, PLEKHG4, PLEKHG4B, PLEKHG5, PLEKHG6, PLEKHG7, PREX1, PREX2, RASGRF1, RASGRF2, SOS1, SOS2, SPATA13, TIAM1, TIAM2, TRIO, VAV1, VAV2, VAV3

Set: Dbl homology (DH) domain
Link: https://www.ebi.ac.uk/interpro/entry/IPR000219
